# nuclear type mitochondrial complex I deficiency 9

Organism: Mus musculus
Source: Alliance of Genome Resources disease annotations
Evidence codes: IEA electronic annotation

A nuclear type mitochondrial complex I deficiency that has material basis in homozygous or compound heterozygous mutation in the NDUFS6 gene on chromosome 5p15.33.

Associated genes (1):
- Ndufs6 (NADH:ubiquinone oxidoreductase core subunit S6): implicated via orthology, IEA based on NDUFS6 (Hsa)

Identifier: DOID:0112073
Synonyms: MC1DN9; NDUFS6-RELATED CONDITION
Parent terms: is a autosomal recessive disease; is a nuclear type mitochondrial complex I deficiency
